Disease: hyaline fibromatosis syndrome
Species: Mus musculus
Database: Alliance of Genome Resources disease annotations
Description: A connective tissue disease characterized by abnormal growth of hyalinized fibrous tissue especially around the subcutaneous regions on the scalp, ears, neck, face, hands, and feet, gingival hypertrophy, joint contractures, and osteolytic bone lesions that has material basis in homozygous or compound heterozygous mutation in the ANTXR2 gene on chromosome 4q21.21.
Identifier: DOID:0111669
Synonyms: ANTXR2-RELATED CONDITION; Fibromatosis Hyalinica Multiplex Juvenilis; Fibromatosis Juvenile Hyaline; HFS; hyaline fibromatosis syndromes; infantile systemic hyalinoses
Parent terms: is a autosomal recessive disease; is a connective tissue disease; is a Genetic Skin Diseases
Evidence codes: IEA electronic annotation

Associated genes (1):
- Antxr2 (anthrax toxin receptor 2): implicated via orthology, IEA based on ANTXR2 (Hsa)
